Organism: Homo sapiens
Source: miEAA, miRTarBase mature

microRNAs (50):
hsa-miR-4656 hsa-miR-181b-3p hsa-miR-1296-5p hsa-miR-4646-5p hsa-miR-939-5p hsa-miR-6798-5p hsa-miR-497-3p hsa-miR-4471 hsa-miR-4487 hsa-miR-7851-3p hsa-miR-4496 hsa-miR-6722-3p hsa-miR-342-3p hsa-miR-1292-5p hsa-miR-2909 hsa-miR-6887-5p hsa-miR-6836-5p hsa-miR-7113-5p hsa-miR-4446-3p hsa-miR-6795-5p hsa-miR-5695 hsa-miR-4640-3p hsa-miR-920 hsa-miR-3158-3p hsa-miR-6825-5p
hsa-miR-1343-5p hsa-miR-370-3p hsa-miR-4723-5p hsa-miR-5698 hsa-miR-6511b-5p hsa-miR-8059 hsa-miR-423-5p hsa-miR-6893-3p hsa-miR-4327 hsa-miR-6132 hsa-miR-1228-3p hsa-miR-3184-5p hsa-miR-4290 hsa-miR-7111-5p hsa-miR-490-3p hsa-miR-6811-5p hsa-miR-204-3p hsa-miR-5088-5p hsa-miR-1909-3p hsa-miR-5591-5p hsa-miR-8082 hsa-miR-140-3p hsa-miR-6870-5p hsa-miR-6726-5p hsa-miR-4300

microRNA set: NFASC
